Relations of Homo sapiens LIPH in curated interaction databases, through Pathway Commons

LIPH interacts with ACACA (BioGRID) [PMID 26186194]; ADAMTS2 (BioGRID) [PMID 26186194]; ALDH3A1 (BioGRID) [PMID 26186194]; ANAPC1 (BioGRID) [PMID 26186194]; B4GALT5 (BioGRID) [PMID 26186194, 33961781]; BRIP1 (IntAct/BioGRID) [PMID 26186194, 28514442, 33961781]; C3orf52 (IntAct/BioGRID) [PMID 26186194, 28514442, 33961781]; CAMK2B (IntAct/BioGRID) [PMID 26186194, 28514442]; CDC42SE2 (BioGRID) [PMID 26186194]; CEACAM21 (BioGRID) [PMID 33961781]; CEP164 (IntAct/BioGRID) [PMID 26186194, 28514442, 33961781]; CERCAM (IntAct/BioGRID) [PMID 26186194, 28514442, 33961781]; CLN5 (IntAct/BioGRID) [PMID 26186194, 28514442]; COL18A1 (BioGRID) [PMID 26186194]; DDX11L8 (BioGRID) [PMID 26186194]; DHFR2 (IntAct/BioGRID) [PMID 26186194, 28514442, 33961781]; DHX32 (IntAct/BioGRID) [PMID 26186194, 28514442, 33961781]; DNAJC12 (IntAct/BioGRID) [PMID 26186194, 28514442, 33961781]; DPYSL4 (BioGRID) [PMID 26186194]; DYRK1A (BioGRID) [PMID 26186194]; ECD (BioGRID) [PMID 26186194, 33961781]; EGFL7 (BioGRID) [PMID 26186194]; FAT1 (BioGRID) [PMID 26186194, 33961781]; FLT4 (BioGRID) [PMID 26186194]; FPGS (BioGRID) [PMID 26186194, 33961781].
LIPH interacts with FRAS1 (BioGRID) [PMID 26186194]; FREM2 (BioGRID) [PMID 26186194]; FUT11 (IntAct/BioGRID) [PMID 26186194, 28514442, 33961781]; GDF11 (IntAct/BioGRID) [PMID 26186194, 28514442, 33961781]; H1-0 (IntAct/BioGRID) [PMID 30021884]; H3-4 (IntAct/BioGRID) [PMID 30021884]; HAUS7 (IntAct/BioGRID) [PMID 26186194, 28514442, 33961781]; HDAC3 (BioGRID) [PMID 26186194]; ITIH2 (BioGRID) [PMID 33961781]; LRP5 (IntAct/BioGRID) [PMID 26186194, 28514442, 33961781]; LRRC41 (IntAct/BioGRID) [PMID 26186194, 28514442, 33961781]; MANBA (BioGRID) [PMID 26186194]; MAP1S (IntAct/BioGRID) [PMID 26186194, 28514442, 33961781]; MKS1 (BioGRID) [PMID 26186194]; MSTO1 (IntAct/BioGRID) [PMID 26186194, 28514442, 33961781]; NAA10 (BioGRID) [PMID 26186194]; NAGLU (IntAct/BioGRID) [PMID 26186194, 28514442]; NUDCD1 (IntAct/BioGRID) [PMID 26186194, 28514442]; P3H4 (BioGRID) [PMID 26186194]; PHLDB3 (BioGRID) [PMID 26186194]; POLA2 (IntAct/BioGRID) [PMID 28514442, 33961781]; PRIM1 (IntAct/BioGRID) [PMID 26186194, 28514442, 33961781]; PRKACG (BioGRID) [PMID 33961781]; PTER (IntAct/BioGRID) [PMID 26186194, 28514442, 33961781]; RTEL1 (IntAct/BioGRID) [PMID 26186194, 28514442, 33961781].
LIPH interacts with TAFAZZIN (IntAct/BioGRID) [PMID 28514442, 33961781]; TARS3 (BioGRID) [PMID 26186194]; TRMT1 (BioGRID) [PMID 26186194]; TUBA1A (BioGRID) [PMID 26186194]; TUBA4A (IntAct/BioGRID) [PMID 28514442]; ZNF318 (BioGRID) [PMID 26186194]; ZNHIT6 (BioGRID) [PMID 26186194].